brucine
Homo sapiens, Harmonizome dataset CTD Gene-Chemical Interactions

A monoterpenoid indole alkaloid that has formula C23H26N2O4. (Chemical Entities of Biological Interest Ontology, CHEBI_3193)

Link: http://ctdbase.org/detail.go?type=chem&acc=C083806
Set type: chemical
Association: gene-chemical associations by manual literature curation
Measurement: association by literature curation

Genes (20):
AFP BAX BCL2 CASP3 CASP9 CAT CHRM1 CHRM2 CHRM3 CHRM4 CTSD CYP1A2 CYP2E1 FN1 GLRA1 LOX MMP2 PCNA PTGS2 TNF
